GO term: mitotic DNA replication preinitiation complex assembly
Species: Dictyostelium discoideum
Database: Gene Ontology annotations
Description: Any DNA replication preinitiation complex assembly that is involved in mitotic cell cycle.
Identifier: GO:1902977
Synonyms: DNA replication preinitiation complex formation involved in mitotic cell cycle; pre-IC complex assembly involved in mitotic cell cycle
Parent terms: is a DNA replication preinitiation complex assembly; is a mitotic cell cycle process; part of mitotic DNA replication
Aspect: biological process
Evidence codes: IBA biological aspect of ancestor

Genes annotated directly (1):
- cdc45 (cell division cycle protein 45): involved in, IBA
